NDUFC1 (Homo sapiens): relations recorded in MSigDB transcription factor motif sets

NDUFC1 has its expression controlled by MAFG; MYB; NFE2L1; REPIN1.